GAD Gene-Disease Associations
Organism: Homo sapiens
Source: Harmonizome
Gene-disease associations curated from genetic association studies

agranulocytosis, drug induced: FCGR2A, FCGR3A, FCGR3B
  disease cluster belonging to disease group hematological (Genetic Association Database)
cerebral infarction; glucose intolerance; hyperhomocysteinemia; hyperlipidemias; hypertension: MTHFR
  disease cluster belonging to disease group cardiovascular (Genetic Association Database)
adenocarcinoma; aneuploidy; barrett esophagus; esophageal neoplasms; oesophageal neoplasm: CDKN2A, TP53
  disease cluster belonging to disease group cancer (Genetic Association Database)
hiv infections; substance abuse, intravenous; [x]human immunodeficiency virus disease: CCR5, CXCL12
  disease cluster belonging to disease group infection (Genetic Association Database)
diabetes mellitus, insulin-dependent; diabetes mellitus, type 1; myasthenia gravis: CTSV
  disease cluster belonging to disease group immune (Genetic Association Database)
abruptio placentae; pre-eclampsia: CTLA4
  disease cluster belonging to disease group reproduction (Genetic Association Database)
cardiovascular diseases; dyslipidemias; metabolic syndrome x: NOS3
  disease cluster belonging to disease group cardiovascular (Genetic Association Database)
albuminuria; diabetic nephropathies; diabetic retinopathy;: ACE
  disease cluster belonging to disease group unknown (Genetic Association Database)
diffuse large-cell subtype: BCL6
  disease cluster belonging to disease group other (Genetic Association Database)
obesity; blood pressure, arterial; sleep apnea: ACE, AGT
  disease cluster belonging to disease group metabolic (Genetic Association Database)
colonic neoplasms; neoplasms; pancreatic neoplasm; pancreatic neoplasms: ALDH2
  disease cluster belonging to disease group cancer (Genetic Association Database)
myeloproliferative neoplasms: JAK2
  disease cluster belonging to disease group cancer (Genetic Association Database)
arthritis, rheumatoid; cell transformation, neoplastic; lupus erythematosus, systemic: CD244
  disease cluster belonging to disease group immune (Genetic Association Database)
arthritis, reactive: MTHFR, TYMS
legionnaires' disease; pneumonia, bacterial: MBL2
  disease cluster belonging to disease group unknown (Genetic Association Database)
anterior wall myocardial infarction; arrhythmias, cardiac; death, sudden, cardiac; disease susceptibility; heart arrest; myocardial infarction; sudden cardiac death; ventricular fibrillation: CXADR
  disease cluster belonging to disease group unknown (Genetic Association Database)
hemorrhage; thrombosis; von willebrand disease: F2, F5
  disease cluster belonging to disease group hematological (Genetic Association Database)
leukemia, myelomonocytic, juvenile: KRAS, NRAS, PTPN11
coronary disease; coronary heart disease; venous thrombosis: MTHFR
  disease cluster belonging to disease group cardiovascular (Genetic Association Database)
temporomandibular dysfunction: HTR2A
  disease cluster belonging to disease group unknown (Genetic Association Database)
non-inflammatory breast carcinomas: ERBB2
  disease cluster belonging to disease group cancer (Genetic Association Database)
breast cancer; tamoxifen, prophylactic effect of: CYP2D6, CYP3A5
  disease cluster belonging to disease group cancer (Genetic Association Database)
leukemia; lung cancer; laryngeal cancer; bladder cancer; oral-pharyngeal cancer: ERCC1, XRCC1, XRCC3
  disease cluster belonging to disease group cancer (Genetic Association Database)
charcot-marie-tooth type 1 disease: EGR2
  disease cluster belonging to disease group neurological (Genetic Association Database)
hemiplegia; migraine disorders: ATP1A2, CACNA1A
  disease cluster belonging to disease group unknown (Genetic Association Database)
neoplasms, prostatic; prostatic hyperplasia; prostatic intraepithelial neoplasia; prostatic neoplasms: TP53
  disease cluster belonging to disease group cancer (Genetic Association Database)
breast neoplasms; cardiovascular diseases; genital neoplasms, female; hip fractures; mammary neoplasms; neoplasms; neoplasms, prostatic; prostatic neoplasms: ESR1
  disease cluster belonging to disease group cardiovascular (Genetic Association Database)
adenoma; colorectal neoplasms; recurrence: IL10, PTGS1, PTGS2
  disease cluster belonging to disease group cancer (Genetic Association Database)
carcinoma, squamous cell; esophageal neoplasms; neoplasm recurrence, local: VEGFA
  disease cluster belonging to disease group cancer (Genetic Association Database)
brain hypoxia; burns; hypoxia, brain; spinal cord injuries: IL10
  disease cluster belonging to disease group neurological (Genetic Association Database)
